# clathrin binding (GO:0030276)

Organism: Rattus norvegicus
Source: miEAA, GO Annotations indirect mature

microRNAs (6):
rno-miR-30e-5p rno-miR-98-5p rno-miR-292-5p rno-miR-9a-5p rno-miR-135b-5p rno-miR-30a-5p
